Compound: stanozolol
Species: Homo sapiens
Database: DSigDB
Evidence: PubChem bioassay activity

Targets (1):
- NFE2L2 (NFE2 like bZIP transcription factor 2): Potency 26.6011 uM
